GO term: phosphatase activator activity
Species: Nakaseomyces glabratus CBS 138
Database: Gene Ontology annotations
Description: Binds to and increases the activity of a phosphatase.
Identifier: GO:0019211
Parent terms: is a enzyme activator activity; is a phosphatase regulator activity
Child terms with annotated genes: protein phosphatase activator activity (1)
Aspect: molecular function
Evidence codes: IEA electronic annotation

Genes annotated directly (2):
- CAGL0M02255g: enables, IEA
- CAGL0H06655g: enables, IEA

Further genes annotated to more specific terms (1):
CAGL0L03586g
